# 'de novo' protein folding

Organism: Homo sapiens
Source: Harmonizome dataset GO Biological Process Annotations 2015
Set type: biological process

The process of assisting in the folding of a nascent peptide chain into its correct tertiary structure. (Gene Ontology, GO_0006458)

Genes (51):
ACTB, CCT2, CCT3, CCT4, CCT5, CCT6A, CCT7, CCT8, CD74, CHCHD4, DNAJB1, DNAJC2, ENTPD5, ERO1A, FKBP1A, FKBP1B, HSPA14, HSPA8, HSPD1, HSPH1, PFDN1, PFDN2, PFDN4, PFDN5, PFDN6,
SELENOF, SPHK1, TBCA, TBCB, TBCC, TBCD, TBCE, TCP1, TOR1A, TOR1B, TOR2A, TOR3A, TOR4A, TUBA1A, TUBA1B, TUBA1C, TUBA4A, TUBB1, TUBB2A, TUBB2B, TUBB3, TUBB4A, TUBB4B, TUBB6, UGGT1,
VBP1

Link: http://amigo.geneontology.org/amigo/term/GO:0006458
